Organism: Saccharomyces cerevisiae S288C
Source: Gene Ontology annotations
Aspect: molecular function
Evidence codes: IEA electronic annotation

Genes annotated directly (2):
- DAK1 (dihydroxyacetone kinase): enables, IEA
- DAK2 (dihydroxyacetone kinase): enables, IEA

GO term: triokinase activity
Catalysis of the reaction: D-glyceraldehyde + ATP = D-glyceraldehyde 3-phosphate + ADP + 2 H+.
Identifier: GO:0050354
Parent terms: is a kinase activity; is a phosphotransferase activity, alcohol group as acceptor
